Transcription factor: ELK4 (ETS transcription factor ELK4)
Species: Homo sapiens
Database: ChEA3 tissue library, endocrine glands
Content: genes co-expressed with the factor in samples of this tissue

Co-expressed genes (300):
HELZ2, TRIO, ETS1, HUWE1, ZBTB37, RICTOR, EIF2AK2, NBPF10, DNHD1, MALT1, STRN, AKT3, ANAPC1, ZBTB44, HACE1, PIKFYVE, CLMP, USP24, OPA1, RNF169, ERBIN, MIDEAS, FEM1B, NBEAP1, PTPN14,
MCM8, ITCH, FOXK1, SP1, ERCC6L2, IPO7, DIS3, CDYL, DNAJC13, ZBTB38, ATM, RC3H2, SOCS7, BOD1L1, AHCTF1, SPTLC1, TJP1, DIDO1, ANKRD28, ZNF217, SHISA9, SIRPB1, WDFY1, APOL4, ZBTB18,
WAPL, ZNF507, NOL9, RTTN, RESF1, SRGAP2D, TBC1D8, NCKAP1, OSMR, KLHL36, EGFR, ATP11B, JMJD1C, LHFPL2, RGS17, ZNF638, SF3B3, RGPD8, FBXW2, DIP2B, TNFRSF10B, CAMSAP2, WDPCP, NR3C1, MED13L,
AJUBA, PHIP, MSL2, AL109923.1, BTAF1, OSBPL8, SSH2, AGAP1, DENND4A, JAK1, TRIM37, TAF1D, DSE, NUP98, TBL1XR1, USP34, LRCH1, FANCC, SLC25A32, NF1, UBXN7, COL12A1, RPL4, XPOT, ASXL1,
VPS13B, BRWD3, GSG1, AHNAK, AP1G1, CEP350, PURA, ECPAS, ZNF587, EXOC8, PUS7L, RPL7P9, ZNF516, RASSF8, NUAK1, EIF4G2, MECP2, KDM7A, DHX37, FBXL4, PPIP5K2, USP32, NR2C2, CNOT1, ACSM2B,
TRAPPC10, GS1-184P14.2, EFR3A, NAV1, NOTCH2, HNRNPA1P49, NAPG, DENND1B, GRK3, PSME4, RUNX2, WASHC4, HEATR1, RFX7, MAP1B, PARPBP, RIC1, BRD4, LPP, ZBTB41, PRKD3, PFAS, REST, QSER1, NUDT21,
FRYL, WDFY3, RP11-603K19.1, MAP3K2, VPS13A, HEATR5B, INSYN2B, NUP43, KLF7, TPP2, TASOR2, ZMYM2, ZFC3H1, GLI3, ZFP91, NBPF19, RP11-532F6.2, PRRC2C, TEAD1, DFFA, NPEPPS, FUT8, MFHAS1, VIRMA, CEP72,
CUL4B, ASXL2, GPATCH2L, USP53, ENTPD4, TRPS1, KRT79, USP9X, PRKDC, ANKRD50, EVC, TRIM39, TRAM2, BDP1, CLOCK, ATG2A, FGF2, PRKCE, TRPC1, INO80, MBNL1, ANKRD27, MICAL2, BACH1, FMN1,
PBRM1, CCAR1, SOCS6, SKIC3, FLNA, H3C12, NEDD4, CSGALNACT2, YEATS2, AKAP10, DCAF1, POLR2B, WDR36, SLC4A7, CDK13, ARFGEF1, DDI2, ZBED4, SLC22A23, VMP1, XPO1, CCDC93, EEA1, HELB, SLFN5,
IPO11, BIRC6, ZNF75A, SFT2D2, RP11-56B16.2, EIF4BP2, MYO1E, FER, RANBP2, VPS13C, SACS, TNKS, WHAMM, AC092881.1, PPP1R15B, ZNF792, SPEN, PPP4R3B, ANGPTL2, RAI14, ZNF260, EIF4A1, LRP1, RALGAPB, PRR7,
SMAD3, G3BP1, ITPRID2, RP11-632K20.7, MPDZ, BLTP3A, SHOC2, NTN1, RP11-729L2.2, MYCBP2, XIAP, UGGT1, FHIP2A, SON, HELZ, RPS6KC1, LAMC1, H4C5, MTMR2, TFPI, NCOA3, SMG1, SLMAP, USP31, ZNF81,
NPM3, PLPPR4, AC009237.8, MED1, NHLRC2, RP11-465I4.3, RSF1, SATB2, KMT2A, DDX18P5, RPL12P7, SLC44A5, LPAR1, MTX3, DYNC1H1, CDCP1, CCNY, RP11-100E13.3, KLHL24, AC005077.7, ATXN1, OSBPL10, SLC38A1, RIF1, MTMR10
